Organism: Xenopus tropicalis
Source: Gene Ontology annotations
Aspect: biological process
Evidence codes: IBA biological aspect of ancestor; IEA electronic annotation; ISS sequence or structural similarity

Genes annotated directly (1):
- aqp4 (aquaporin 4): acts upstream of or within, ISS PMID:29437797 | involved in, ISS PMID:29437797; IBA

Genes annotated directly: acts upstream of or within, IEA | involved in, IBA (5):
mip aqp5 aqp2 LOC100491830 aqp2l

Genes annotated directly: involved in, IBA (12):
LOC100489930 aqp8 LOC100497434 aqp10 LOC101733960 upk3a cftr aqp9 LOC100487834 XB5993457 aqp3 aqp7

Further genes annotated to more specific terms (2):
aqp1 has2

GO term: water transport
The directed movement of water (H2O) into, out of or within a cell, or between cells, by means of some agent such as a transporter or pore.
Identifier: GO:0006833
Parent terms: is a fluid transport
Child terms with annotated genes: renal water transport (2)
